# RPA3

Organism: Homo sapiens
Source: miEAA, NPInter mature

microRNAs (5):
- hsa-miR-30e-3p
- hsa-miR-374a-3p
- hsa-miR-374b-3p
- hsa-miR-615-3p
- hsa-miR-202-3p
